development of animal secondary male sexual characteristics
Danio rerio, ZFIN single-gene phenotypes, by affected structure or process

The process whose specific outcome is the progression of the secondary male sexual characteristics over time, from their formation to the mature structures. In male mammals, examples include growth of axillary, chest, and pubic hair, voice changes, and testicular/penile enlargement. Development occurs in response to sex hormone secretion.

Identifier: GO:0046544
Synonyms: development of secondary male sexual characteristics; development of secondary male sexual characteristics, sensu Metazoa
Parent terms: is a development of animal secondary sexual characteristics; part of male sex differentiation
Aspect: biological process

Genes whose perturbation gives this phenotype (1):
- fdx1b (ferredoxin 1b): (decreased occurrence) fdx1b<uob205/uob205> ZDB-PUB-190724-7
